Cell type: Ductal cell, Pancreatic duct
Species: Mus musculus
Database: CellMarker 2.0
Cell Ontology: CL:0002079
Papers: Single-cell transcriptome analysis defines heterogeneity of the murine pancreatic ductal tree. eLife 2021 (PMID 34009124)
Tissue: Pancreatic duct
Condition: normal

Marker genes (2):
- Krt19 (keratin 19): experiment (PMID 34009124)
- Sox9 (SRY (sex determining region Y)-box 9): experiment (PMID 34009124)
